Gene set: GOBP__DE_NOVO_CTP_BIOSYNTHETIC_PROCESS
Species: Homo sapiens
Database: MSigDB 2026.2.Hs, GO biological process
Description: 'de novo' CTP biosynthetic process
Exact source: GO:0044210

Members (5):
CAD, CTPS1, CTPS2, DHODH, UMPS
